# alanine transmembrane transporter activity

Organism: Sus scrofa
Source: Gene Ontology annotations
Aspect: molecular function
Evidence codes: IBA biological aspect of ancestor; IEA electronic annotation

Enables the transfer of alanine from one side of a membrane to the other. Alanine is 2-aminopropanoic acid.

Genes annotated directly (4):
- SLC36A1 (solute carrier family 36 member 1): enables, IEA
- SLC38A5 (solute carrier family 38 member 5): enables, IEA
- SLC6A14 (solute carrier family 6 member 14): enables, IBA
- SLC6A6 (solute carrier family 6 member 6): enables, IEA

Further genes annotated to more specific terms (7):
- SLC36A2 (solute carrier family 36 member 2)
- SLC38A7 (solute carrier family 38 member 7)
- SLC7A8 (solute carrier family 7 member 8)
- SFXN1 (sideroflexin 1)
- SLC36A3 (solute carrier family 36 member 3)
- SLC1A4 (solute carrier family 1 member 4)
- SLC36A4 (solute carrier family 36 member 4)

Identifier: GO:0022858
Parent terms: is a neutral L-amino acid transmembrane transporter activity; is a carboxylic acid transmembrane transporter activity
Child terms with annotated genes: L-alanine transmembrane transporter activity (7); alanine:sodium symporter activity (1)
